hypogonadotropic hypogonadism 3 with or without anosmia
Homo sapiens, GenCC gene-disease validity submissions

Identifier: MONDO:0009482

Genes (1):
- PROKR2 (prokineticin receptor 2): definitive (autosomal dominant, Ambry Genetics); definitive (autosomal dominant, ClinGen) PMID:12024206 PMID:12427552; strong (autosomal dominant, Labcorp Genetics (formerly Invitae)) PMID:17054399 PMID:18826963; strong (autosomal dominant, Laboratory for Molecular Medicine); 2 more
